MP:0005465 abnormal T-helper 1 physiology
Mus musculus, Enrichr library MGI Mammalian Phenotype 2017

Set type: genes associated with a phenotype

Genes (39):
Ahnak, Aire, Cd247, Cd276, Cd44, Cd74, Ciita, Cxcr2, Flt3l, Gadd45b, Gadd45g, Rgs16, HLA-DMA, Il12b, Il18, Il18r1, Il21r, Il27ra, Il6, Irf5, Map3k4, Mapk14, Mog, Mpz, Nfatc2,
Nme2, Nos2, Npy1r, Pdlim2, Pou2af1, Ptx3, Rag2, Rcan1, Samsn1, Stat4, Tlr9, Tnfrsf21, Trim27, Zbtb46
